NCI-H1734
Homo sapiens, Harmonizome dataset Klijn et al., Nat. Biotechnol., 2015 Cell Line Gene Mutation Profiles

disease: adenocarcinoma; non-small cell lung cancer (Cell Line Ontology, CLO_0008015)

Set type: cell line
Association: gene-cell line associations by mutation of gene in cell line
Measurement: single nucleotide polymorphism by microarray

Genes (198):
PRR12, CYB5D2, ZNF324B, SETDB1, ELP2, SLITRK2, ESCO1, CLSPN, ZNF419, SLC19A2, CUX1, DDIT4, PAK2, RPP25L, SSRP1, USP42, UACA, BPIFB1, KIN, ERI3, GALNT14, IGDCC4, ELMO1, MED23, CPNE7,
NF1, CDCA7L, THAP4, KRAS, CHST6, COX7A2, EPHA2, DST, VPS13B, ZNF74, KIAA0408, IMPDH2, ASXL1, PXYLP1, KIRREL1, PCDH17, RIN2, GRHL1, ATM, GARNL3, HMGCLL1, NRCAM, C2CD2L, TOP2A, MOXD1,
MYO6, MYOF, IFT88, ADGRG1, ST7, CENPW, CCNE1, SLITRK5, GAB1, TP53, TNFAIP2, UBR1, DUSP22, ZNF717, ZW10, ZNF543, PLXDC2, ANKRD33B, IL2RB, SLC46A3, LAMA1, ZNF592, MICAL3, PROX1, SH3PXD2B,
MSR1, NHSL1, NAIF1, SMG7, RGS2, USP24, RILPL2, HTRA2, ZNF780B, ING1, PLXNA2, PTER, NPY1R, CDC42EP4, LRP12, KRR1, FSCN2, TPCN1, ALPK3, CFAP263, EYA4, TUBGCP5, PML, NUP58, CPT2,
LRP11, SLC34A2, FIGN, DDR1, LRP1B, IFT22, ICMT, VCAN, STRN, SRA1, MYO5A, CDA, EDIL3, DNAAF3, ZNF814, SELENBP1, EXT2, TDRD5, FBXO10, JPH1, VEZF1, ATF5, GCC2, NBAS, TMEM67,
RLIM, SMARCA5, SPAG16, FRAS1, EPCAM, ZNF654, SLC19A1, NOCT, ZNF567, SYNRG, SQSTM1, PDZD7, ZNF142, RBL1, ZNF280B, SLC20A2, ARHGEF16, PLEC, ITGB2, THADA, PDLIM7, INPP4B, AHI1, STXBP2, HPS3,
DNAH11, ODR4, TAB2, PNPLA8, GGCT, COX18, PARVA, NFATC2IP, GPHN, KIF1B, TSLIG3C, DYNC2H1, WDR62, ZNF268, ZNF415, CFAP206, LIG3, CAMSAP1, INPP1, ST3GAL1, TENM1, SLC12A4, MAGED1, CHMP2A, CD163L1,
RGS20, LRRC75A, USP37, TWIST1, ZSCAN12, HYOU1, TNS3, FANCM, CHD7, USP20, ATP8B1, FAM131C, NSUN6, ARFGAP1, BSDC1, PABPC1L, RELL2, PPP1R3F, STARD8, GCOM1, SLCO4C1, TMPO, ASNSD1
